# negative regulation of photoreceptor cell differentiation

Organism: Homo sapiens
Source: miEAA, miRPathDB GO Biological process mature

microRNAs (1):
- hsa-miR-101-3p
